Disease: neurodevelopmental disorder with seizures and joint laxity
Species: Homo sapiens
Database: Rat Genome Database disease ontology annotations
Description: An autosomal dominant intellectual developmental disorder characterized by global developmental delay, impaired intellectual development, seizures, joint hypermobility, hypotonia, macrocephaly, and failure to thrive that has material basis in heterozygous mutation in the RNU5B-1 gene on chromosome 15q22.
Identifier: DOID:0070817
Synonyms: NEDSJL
Parent terms: is a autosomal dominant intellectual developmental disorder; is a epilepsy; is a Joint Instability
Evidence codes: IAGP association of genotype and phenotype

Genes annotated directly (1):
- RNU5B-1 (RNA, U5B small nuclear 1): IAGP from ClinVar; IAGP from OMIM
